Organism: Rattus norvegicus
Source: Rat Genome Database disease ontology annotations
Evidence codes: IMP mutant phenotype; ISO sequence orthology

Genes annotated directly (76):
- Ccdc174 (coiled-coil domain containing 174): ISO from ClinVar PMID:25741868
- Trpv4 (transient receptor potential cation channel, subfamily V, member 4): ISO from ClinVar PMID:20037587
- Adcy5 (adenylate cyclase 5): ISO from ClinVar PMID:11310626
- Ddx3x (DEAD-box helicase 3, X-linked): ISO from ClinVar PMID:22722829
- Flt4 (Fms related receptor tyrosine kinase 4): ISO from ClinVar PMID:19002718
- Prnp (prion protein): ISO from ClinVar PMID:25741868
- Zmym3 (zinc finger MYM-type containing 3): ISO from ClinVar PMID:24721225
- Cul4b (cullin 4B): ISO from ClinVar PMID:10978355
- Tbck (TBC1 domain containing kinase): ISO from ClinVar PMID:16199547
- Abat (4-aminobutyrate aminotransferase): ISO from CTD PMID:10407778
- Mapk8ip3 (mitogen-activated protein kinase 8 interacting protein 3): ISO from ClinVar PMID:25741868
- Kif1a (kinesin family member 1A): ISO from ClinVar PMID:25741868
- Ryr1 (ryanodine receptor 1): ISO from ClinVar PMID:25741868
- Kcnc3 (potassium voltage-gated channel subfamily C member 3): ISO from ClinVar PMID:28492532
- Rtn4ip1 (reticulon 4 interacting protein 1): ISO from ClinVar PMID:28492532
- Qrich1 (glutamine-rich 1): ISO from ClinVar PMID:25741868
- Selenon (selenoprotein N): ISO from ClinVar PMID:12192640
- Spg11 (SPG11 vesicle trafficking associated, spatacsin): ISO from ClinVar PMID:25741868
- Wfs1 (wolframin ER transmembrane glycoprotein): ISO from ClinVar PMID:19292454
- Dnm1l (dynamin 1-like): ISO from ClinVar PMID:20696759
- Ttpa (alpha tocopherol transfer protein): ISO from CTD PMID:10896705
- Ugp2 (UDP-glucose pyrophosphorylase 2): ISO from ClinVar PMID:25741868
- Creld1 (CRELD disulfide isomerase 1): ISO from ClinVar PMID:25741868
- Slc25a46 (solute carrier family 25, member 46): ISO from ClinVar PMID:25741868
- Ighmbp2 (immunoglobulin mu DNA binding protein 2): ISO from ClinVar PMID:14681881
- Itpr1 (inositol 1,4,5-trisphosphate receptor, type 1): ISO from ClinVar PMID:12824425
- Csf1r (colony stimulating factor 1 receptor): ISO from ClinVar PMID:22197934
- Adgrv1 (adhesion G protein-coupled receptor V1): ISO from ClinVar PMID:25741868
- Pmpca (peptidase, mitochondrial processing subunit alpha): ISO from ClinVar PMID:26657514
- Pmp22 (peripheral myelin protein 22): ISO from CTD PMID:12427913
- Tbx19 (T-box transcription factor 19): ISO from ClinVar PMID:25741868
- Kmt2d (lysine methyltransferase 2D): ISO from ClinVar PMID:20711175
- Ifih1 (interferon induced with helicase C domain 1): ISO from ClinVar PMID:24686847
- Nsd1 (nuclear receptor binding SET domain protein 1): ISO from ClinVar PMID:25741868
- Sbf1 (SET binding factor 1): ISO from ClinVar PMID:28492532
- Bckdk (branched chain ketoacid dehydrogenase kinase): ISO from ClinVar PMID:25741868
- Tacr2 (tachykinin receptor 2): IMP PMID:11342967
- F7 (coagulation factor VII): ISO from ClinVar PMID:25741868
- Plcg2 (phospholipase C, gamma 2): ISO from ClinVar PMID:25741868
- Eif2b5 (eukaryotic translation initiation factor 2B subunit epsilon): ISO from ClinVar PMID:25741868
- Prmt9 (protein arginine methyltransferase 9): ISO from ClinVar PMID:25741868
- Pura (purine rich element binding protein A): ISO from ClinVar PMID:25741868
- Emc1 (ER membrane protein complex subunit 1): ISO from ClinVar PMID:25741868
- Rab11a (RAB11a, member RAS oncogene family): ISO from ClinVar PMID:25741868
- Pafah1b1 (platelet-activating factor acetylhydrolase 1b, regulatory subunit 1): ISO from ClinVar PMID:10441340
- Gli3 (GLI family zinc finger 3): ISO from ClinVar PMID:28492532
- Trio (trio Rho guanine nucleotide exchange factor): ISO from ClinVar PMID:25741868
- Ranbp2 (RAN binding protein 2): ISO from ClinVar PMID:25741868
- Kdm5c (lysine demethylase 5C): ISO PMID:18697827
- Chrnb2 (cholinergic receptor nicotinic beta 2 subunit): ISO from CTD PMID:23419392; ISO from ClinVar PMID:28492532
- Pla2g6 (phospholipase A2 group VI): ISO from ClinVar PMID:18414213
- Atxn7 (ataxin 7): ISO from CTD PMID:25664129
- Vdr (vitamin D receptor): ISO from ClinVar PMID:25741868
- Ddc (dopa decarboxylase): ISO from ClinVar PMID:25001633
- Polr3b (RNA polymerase III subunit B): ISO from ClinVar PMID:22036172
- Dhtkd1 (dehydrogenase E1 and transketolase domain containing 1): ISO from ClinVar PMID:25741868
- Twnk (twinkle mtDNA helicase): ISO from ClinVar PMID:25741868
- Ocrl (OCRL, inositol polyphosphate-5-phosphatase): ISO from ClinVar PMID:25741868
- Rnaseh2a (ribonuclease H2, subunit A): ISO from ClinVar PMID:21454563
- Rp1 (RP1, axonemal microtubule associated): ISO from ClinVar PMID:11527933
- Trpm4 (transient receptor potential cation channel, subfamily M, member 4): ISO from ClinVar PMID:21887725
- Col6a3 (collagen type VI alpha 3 chain): ISO from ClinVar PMID:15689448
- Slc6a1 (solute carrier family 6 member 1): ISO from ClinVar PMID:25741868
- Grin2b (glutamate ionotropic receptor NMDA type subunit 2B): ISO from ClinVar PMID:25741868
- Ins1 (insulin 1): ISO from CTD PMID:3525850
- Stub1 (STIP1 homology and U-box containing protein 1): ISO from ClinVar PMID:25741868
- Atpaf2 (ATP synthase mitochondrial F1 complex assembly factor 2): ISO from ClinVar PMID:16199547
- Sod1 (superoxide dismutase 1): ISO from ClinVar PMID:11676987
- Pqbp1 (polyglutamine binding protein 1): ISO from ClinVar PMID:25741868
- Polg (DNA polymerase gamma, catalytic subunit): ISO from ClinVar PMID:11431686
- Cyc1 (cytochrome c-1): ISO from ClinVar PMID:28492532
- Sqstm1 (sequestosome 1): ISO from ClinVar PMID:17188686
- Kcna1 (potassium voltage-gated channel subfamily A member 1): ISO from ClinVar PMID:26467025
- Mtm1 (myotubularin 1): ISO from ClinVar PMID:10063835
- Rybp (RING1 and YY1 binding protein): ISO from ClinVar PMID:25741868
- Eef1a2 (eukaryotic translation elongation factor 1 alpha 2): ISO from ClinVar PMID:25741868

Genes annotated directly: ISO from ClinVar (11):
Actg1 Chd5 Coq8b Dars2 Ebf3 Elovl4 Gdi1 Kmt2a Sorbs1 Ube2a Vps13b

Further genes annotated to more specific terms (4):
- Atp1a3 (ATPase Na+/K+ transporting subunit alpha 3)
- Kif5c (kinesin family member 5C)
- Megf10 (multiple EGF-like domains 10)
- Myh10 (myosin heavy chain 10)

Disease: Abnormal Reflexes
An abnormal response to a stimulus applied to the sensory components of the nervous system. This may take the form of increased, decreased, or absent reflexes.
Identifier: DOID:9005219
Synonyms: Abnormal Deep Tendon Reflex; Abnormal Reflex; Absent Reflex; Bulbocavernousus Reflex Absent; Decreased Bulbocavernosus Reflex; Decreased Reflex
Parent terms: is a Neurologic Manifestations
Child terms with annotated genes: congenital myopathy 10A (1); jaw-winking syndrome (2); CAPOS Syndrome (1)
